Disease: Peripheral pulmonary artery stenosis
Species: Homo sapiens
Database: DisGeNET, all sources
UMLS: C0345030
Class: Disease or Syndrome

Score 0.1 to 0.3 (22):
JAG1, DLX3, ELN, FGFR1, GTF2I, LIMK1, MGP, NOTCH2, PPP1CB, RFC2, SKIC2, UBE2A, CLIP2, BAZ1B, PIGL, GTF2IRD1, SKIC3, PIGN, TBL2, MLXIPL, BCOR, CCNQ

Score below 0.1, mostly text-mined (1):
RNF213
